GO term: aldehyde-lyase activity
Species: Pseudomonas aeruginosa PAO1
Database: Gene Ontology annotations
Description: Catalysis of the cleavage of a C-C bond in a molecule containing a hydroxyl group and a carbonyl group to form two smaller molecules, each being an aldehyde or a ketone.
Identifier: GO:0016832
Parent terms: is a carbon-carbon lyase activity
Child terms with annotated genes: dihydroneopterin aldolase activity (2); fructose-bisphosphate aldolase activity (1); threonine aldolase activity (2); 2-dehydro-3-deoxy-phosphogluconate aldolase activity (2); 6-carboxytetrahydropterin synthase activity (1)
Aspect: molecular function
Evidence codes: IBA biological aspect of ancestor; IEA electronic annotation

Genes annotated directly (5):
- fda (fructose-1,6-bisphosphate aldolase): enables, IEA
- PA3131 (aldolase): enables, IBA
- PA3181 (2-dehydro-3-deoxy-phosphogluconate aldolase): enables, IBA
- PA3613 (hypothetical protein): enables, IEA
- PA4128 (2,4-dihydroxyhept-2-ene-1,7-dioic acid aldolase): enables, IBA; IEA

Further genes annotated to more specific terms (5):
folB, folX, ltaE, PA0902, PA2666
